Disease: MEGF8-related Carpenter syndrome
Species: Homo sapiens
Database: GenCC gene-disease validity submissions
Identifier: MONDO:0013998

Genes (1):
- MEGF8 (multiple EGF like domains 8): moderate (autosomal recessive, Ambry Genetics); definitive (autosomal recessive, ClinGen) PMID:19218456 PMID:23063620; strong (autosomal recessive, Labcorp Genetics (formerly Invitae)) PMID:19218456 PMID:23063620; definitive (autosomal recessive, G2P); 1 more
